Organism: Mus musculus (genes given as human orthologs)
Source: Harmonizome dataset MPO Gene-Phenotype Associations
Set type: phenotype
Association: gene-phenotype associations from phenotyping studies of knockout mice
Measurement: association by various assays depending on phenotype

Genes (338):
ABCB1, ABCG1, ABCG5, ABHD5, ACVR2A, ADGRE5, AGR2, ALOX15, AMPD3, ANK1, ARHGAP15, ARHGEF4, ARHGEF5, ARID4A, ASXL1, ATP6V0A1, ATP7B, B4GALT1, BACH2, BAG3, BCL2L11, BCL6, BCL6B, BCR, BHLHE41,
BMAL1, BTK, C3, C3AR1, C4A, CAMP, CCL11, CCL13, CCL3L3, CCR1, CCR2, CCR3, CCR4, CD101, CD19, CD300A, CD34, CD40, CD44, CD47, CDH5, CEBPA, CEBPE, CERK, CHRNA7,
CHST15, CISH, CLCA1, CLEC4E, CMKLR1, CNN2, CPA3, CR2, CREBBP, CSF1, CSF1R, CSF2RB, CSF3, CSF3R, CTNNB1, CTSE, CXCL6, CXCR2, CXCR4, CYP1A1, DCC, DIAPH1, DIDO1, DSG3, DUSP1,
E2F4, EGR1, ELMOD1, EP300, EPX, ESR2, F3, FAS, FASLG, FASTK, FBN1, FCER1A, FCGR2A, FES, FFAR2, FHIT, FLT3, FLT3LG, FOXN1, FOXP3, FUT4, FZD9, G6PC3, GAB2, GADD45A,
GALC, GALNT1, GATA1, GCNT1, GCNT4, GFI1, GFUS, GIMAP1-GIMAP5, GIT2, GNAI2, GNMT, GPC2, GPRC5C, GSE1, GSN, GSX1, HAX1, HCK, HDC, HMGN5, HPRT1, ICAM1, ID1, IER3, IFITM1,
IFNB1, IFNG, IKZF1, IL10, IL10RB, IL13, IL13RA1, IL17A, IL17RA, IL17RB, IL1R1, IL21R, IL22, IL23A, IL25, IL2RB, IL2RG, IL3, IL33, IL33R, IL36R, IL36RN, IL4, IL4R, IL5,
IL5RA, IL6ST, IL9, INPP5D, IRAK3, IRF8, ITGAL, ITGAM, ITGB2, ITGB7, JAK2, JAK3, JAM3, KDM5A, KERA, KISS1R, KIT, KITLG, KMT2A, KMT2E, LAIR1, LAT, LBR, LCN2, LDHA,
LEPR, LGALS3, LIF, LMO2, LTB4R, LTBR, LUM, LYN, LYST, MAP3K14, MDM2, MECOM, MEFV, MFAP5, MGAT4B, MIF, MIR223, MITF, MMP9, MRC1, MSI2, MTHFD1, MTOR, MXD1, MYB,
MYD88, MYH9, MYL12A, MYSM1, NAMPT, NCKAP1L, NDST2, NEDD4L, NFATC2IP, NFKB2, NFKBIA, NLRP12, NLRP3, NOD2, NOS2, NPM1, NQO1, NQO2, NRAS, OED, OTUB2, PFDN1, PIK3C2A, PIK3CD, PIK3CG,
PILRA, PITX3, PLA2G10, PLA2G3, PLA2G4A, PLAC8, PLCD1, PLEKHG1, PLSCR1, PML, POMT1, PREX1, PRF1, PRG2, PRKCD, PRKDC, PRSS50, PTCH2, PTGDR, PTGDR2, PTGDS, PTPN11, PTPN6, PTPRC, PTRH2,
RAB27A, RABGEF1, RAC2, RAF1, RAG1, RAG2, RBP1, REL, RELA, RELB, RIC1, RIGI, RIOX2, RUNX2, S100A9, SAMD9L, SELE, SELP, SELPLG, SENP1, SERPINB1, SERPINB2, SERPINE1, SETMAR, SFRP1,
SFTPD, SGPL1, SH2B3, SHARPIN, SIGLEC8, SIN3B, SIPA1, SIRT7, SLC35C1, SLC37A4, SMAD3, SMAP1, SOCS1, SOCS3, SOS1, SPI1, SPINK5, SPNS2, SPRED1, SPTA1, SRGN, SSTR4, ST6GAL1, STAT5A, STAT6,
STX11, SYK, TBK1, TBXT, TCIRG1, TET1, TET2, THBS1, TIMP1, TIMP2, TLR5, TLX1, TMC6, TNF, TNFAIP3, TNFRSF11A, TNIP1, TOMM5, TP53, TPSAB1, TRAF2, TREM1, TRIB1, TWSG1, UNC13D,
USP21, USP25, VCF1, VTCN1, WAS, WDR1, WDR37, ZBTB46, ZDHHC13, ZEB1, ZFP36, ZFP36L2, ZFPM1

Gene set: abnormal granulocyte morphology
any structural anomaly of leukocytes that have abundant granules in the cytoplasm, including basophils, neutrophils, and eosinophils (Mammalian Phenotype Ontology, MP_0002441)
Link: http://www.informatics.jax.org/searches/Phat.cgi?id=MP:0002441
